upSET
Drosophila melanogaster, ChIP-Atlas target genes

Method: ChIP-seq peaks within 1 kb of the transcription start site, averaged over public experiments; at most 1,000 genes are listed

Genes ranked by mean peak score (1000):
ORY, RpL38, PAN3, CG32486, Pcf11, Cyp6a22, bchs, unk, CG10949, Arpc2, Ubc6, FBXO11, trx, CG40228, woc, Crtc, Rm62, UQCR-Q, CG34250, CkIalpha, Gug, CG6983, wdb, pins, Esyt2,
Cftr, Cbl, CycT, Lamp1, dco, mura, RnpS1, gkt, Mad, bun, dup, SRPK, RpL13, Dref, ABCD, Mcr, Bsg, pAbp, tio, Tlk, UQCR-11, alph, CG31041, mRpS21, Droj2,
CG31122, CG10864, mod(mdg4), Tsp42Ea, CG30159, Sap130, IntS6, Rtel1, Atg1, dlg1, Unr, eIF1A, Vps39, eIF4E1, apt, CstF64, CG31224, InR, CG14442, e(y)3, Rcd-1, DopEcR, CG32240, par-1, mei-W68,
shot, Pp2B-14D, Pbp49, Pabp2, CG42516, subdued, Vha13, Crk, PDZ-GEF, Clamp, tay, Ptip, CG4612, Brca2, velo, tefu, Hsc70-4, Sbds, lqf, Hsp70Ba, ftz-f1, fng, ari-1, CG43229, RanBPM,
CG32407, PXo, IP3K1, Or88a, CG12402, Fmr1, Nf1, l(2)34Fd, Rab14, roh, eIF2Bdelta, CG30414, Meltrin, Set8, Mhcl, Akt, Dlg5, CG7326, CG4970, Dora, PRAS40, Ten-m, fl(2)d, Hr39, CG31626,
CG13339, kra, Zn72D, Taf4, SecS, H, dbo, DCP2, omd, flfl, CG5004, dom, CG30394, kibra, Wdr62, barc, Aef1, PMCA, vap, Pits, Hcf, CG12698, toc, Snoo, ND-B14.5B,
CG7231, RNASEK, Slik, Rpn8, E(Pc), CG13917, mib1, l(3)L1231, homer, Liprin-alpha, px, mor, Hel89B, CG11362, fand, eIF4G1, CG6191, CG45088, gro, Tim17b, NAT1, CheA56a, CG30122, Mob2, Jupiter,
ush, ND-MLRQ, spn-B, Afti, ATPsynE, Pep, su(sable), Dredd, kuz, RpS3A, B4, Sirt1, Pfrx, DnaJ-H, Usp1, Nedd4, CG31021, CG2519, CG2246, vtd, Sar1, Mlf, RpL21, Nnf1a, HnRNP-K,
Df31, bsd, Cka, RpL15, Atxn7, yps, fray, CG9175, mnb, CG6788, CG10098, Alh, CG14478, ens, CG13506, lawc, ctrip, Trf2, CG17698, cpo, TER94, osa, Naprt, RpL10, Rbfox1,
gw, fy, emb, lectin-22C, Su(dx), wapl, arm, RpS30, wcy, CG4949, Arp2, Galphaq, CG45086, put, His4r, CG11629, vsg, SH3PX1, cta, Slu7, Pkc98E, sowah, CG14464, CG9932, Sema1b,
HPS4, LSm7, BuGZ, lap, CG6785, CG6770, CG10055, Usp5, Snx27, BtbVII, tkv, Fit1, CG14995, Not1, JIL-1, Nt5c, elB, fz, wit, Src42A, RpS28a, RpL26, Mgat2, CG3902, Axn,
Hr78, Atpalpha, tou, rno, mri, fwe, THADA, Hers, CkIIalpha-i1, CG10321, PNUTS, nero, CG1910, sqh, dtn, RpLP1, CG13692, CG13690, CG11885, roq, G9a, CG3038, raw, sob, eIF4G2,
CG33111, Khc-73, sra, Bin1, Cpsf6, CG14657, Yeti, Ptpmeg2, Rab5, Axud1, dve, Nup93-1, Clic, Sec24CD, RpS21, CG2991, Mrp4, smash, Nup58, Hsp110, CG3529, Ip6k, Usp32, Rab8, TAF1B,
Invadolysin, CG40191, Pcif1, CG17528, CG14253, CG3408, mRpS6, Cip4, l(3)80Fj, blw, CG42260, Abl, spin, rpr, CrebB, Vps11, mmy, Zdhhc8, BCL7-like, Doa, Cul5, Bicra, Smurf, D19B, CG43293,
CG30105, Rab35, Dhc64C, CG44247, CG30423, CG16896, Uch-L5, Jarid2, puc, CG8858, Vha16-1, dbr, Eip63E, eEF2, Socs16D, RpL31, Rgl, CG12929, rtv, Dlic, sgg, RpS29, mask, Spase22-23, Set2,
CG1998, smg, CG5087, dbe, sqz, ptc, Tom20, Gabat, sm, robo1, CG1806, pum, Noa36, Hrb98DE, l(3)05822, Dlc90F, CG1737, NdufV3, Socs36E, CG17681, CASK, CG10543, sax, Nop17l, Usp10,
Sxl, Spt20, osp, Taf3, CG33941, Pcyt1, CG32313, sina, CG7987, CG44094, mei-S332, Vrp1, Gbeta13F, AlkB, ari-2, Xe7, Sik3, CG42855, Atg17, sbb, Pp1alpha-96A, Grip71, Faf2, Regnase-1, Lrch,
CLIP-190, fz4, Tsp42Ee, Tsp42Ed, CG7565, wkd, stx, ras, eRF1, Rop, Rbbp5, Ras64B, dome, Ubqn, Rab2, Mob4, Chc, CG6073, CG34130, Syb, CG41099, lola, RpS11, tmod, sxc,
Vha68-2, Gp150, CG17746, x16, Hrb27C, sba, CG31141, CG17834, bbc, Trp1, CG8671, CG12163, Vha68-1, mTor, CG5674, CG33229, Arf4, Dbp80, Rab26, Pc, Hr3, Rbp1-like, Hus1-like, Eaf, Gmppb,
porin, SmydA-3, Rtf1, PhKgamma, Hsp60A, Dgk, Dys, mub, rig, maf-S, Cul1, CG42788, CG12159, CG11110, yrt, Hrb87F, Hdc, B52, mirr, CG3548, ATPsynF, mtd, PRL-1, EndoGI, CG13671,
Arl5, Itgbn, CG42238, tgo, Elp1, Csk, Pak, rudhira, Svil, MED25, Hs6st, CG1578, BTBD9, Atg8a, yuri, RpS27, Nup37, NKAIN, CG12730, Ptp61F, 312, aqz, CkIIbeta, CG44774, Rho1,
CG8414, CG7879, Tmep, Mnn1, abo, Tpr2, SmE, SCAR, His3.3B, CG34132, CG12581, ATPsynG, trbl, Rab7, CkIIalpha, Epp, Kpc2, hrg, Sfp26Ad, Gpdh1, dmpd, EDTP, COX4, CD98hc, Cdc14,
Tret1-1, MED21, mts, Rack1, TfIIA-S, Pli, Pten, Pak3, CG10405, bys, RpS6, P5cr-2, CG5823, RYBP, msi, RpS5a, Chchd2, dlt, alpha-Spec, Cdc37, CG17486, CG14502, RpL23A, CG8026, CG45085,
Lasp, Dab, CG43954, eIF3l, Nrx-IV, MED7, Cap-H2, Alg-2, Fatp3, Brd7-9, Archease, SREBP, Rab30, RAF2, Gyc76C, GAPcenA, Caper, Calr, CG7182, CG42637, CG12290, Agpat3, Thor, RpL24, CG31223,
CG16957, Adss, AdipoR, simj, bin3, cic, CG10600, RpS23, tei, trbd, ec, dmt, Trf4-1, Tim23, Gpb5, Fbl6, CG7492, CG12112, Sec61beta, CG31145, Glyp, CG4259, stwl, RasGAP1, Ptp10D,
CG3919, Ythdc1, RpL7, Ripalpha, CG12010, wnd, rl, psq, Tdg, Pur-alpha, Vha55, Snx3, zf30C, eEF1beta, Ubr1, Psi, CG6426, Wdr33, Lnk, CG2182, mbt, conv, Sps1, ScsbetaA, cnn,
Golgin97, PNPase, Gprk2, nsl1, c(3)G, Acyp2, Ssdp, RpS7, Cnx99A, CG7985, Anp, drongo, Ltn1, CG9300, CG32202, beta-Spec, IntS2, DIP1, Kpc1, CG42542, Mbs, Diap1, CG14200, sd, RpL18A,
Rab6, Phae1, MESR4, Spf30, CG13252, c12.2, c12.1, CtBP, CG8031, CG11883, Tao, Klp98A, MED8, CG8929, nub, hyd, arr, Tollo, PIP4K, lbe, kune, Ptp52F, Lis-1, Letm1, Ir60b,
Gprk1, CG2162, mbc, Nup98-96, MFS10, vari, Sdc, Sara, CG9328, Ilk, Cul3, Trmt112, slim, Ttd14, Pi3K68D, Nf-YB, CG10462, ttv, CG8155, CG12547, Baldspot, Arf6, da, Pat1, Cyp1,
CG7156, ATP6AP2, 14-3-3epsilon, l(3)04053, CG7369, CG32452, ArfGAP3, sofe, CG2186, Eip78C, lig, lbk, CG17977, CG10731, AGO2, udd, Taf1, Cul4, CG31522, Rubicon, Naa40, Kul, CG18731, Sema5c, twin,
cav, Nelf-A, CG3337, cnc, Rab11, Nrg, wts, wap, smp-30, jvl, how, dj-1beta, alpha-Man-IIb, Usp2, RpS9, CG30389, mRpL53, MED26, Gdap2, CG33155, AGO1, spg, lark, eco, SkpA,
Hmt4-20, Apc, Fen1, Dek, CG32264, hppy, Ero1L, CG6700, nudE, Src64B, RpL14, Nelf-E, HDAC1, CG6707, CG46387, eRF3, caps, SC35, Vps33B, Fur1, Cad87A, CG31211, sqd, Ppcs, Lap1,
Agps, fbp, Sema1a, Pde8, eIF4H1, RpL37-1, RpL37A, Dscam1, CG34015, hpo, VhaAC39-1, Smg5, CG15120, RhoGAP19D, CG1812, REPTOR, ox, mRpL18, comm, Taz, Spn, Smox, Dgkepsilon, Or9a, Neb-cGP, Lam,
Hel25E, mahj, PTP-ER, IntS3, smid, SMSr, PGRP-LE, dnc, WASp, CG3939, CG33144, vig, Stat92E, Rac2, CG12084, stc, sktl, lgs, Sgf11, Rpp20, COX6B, CG33932, CG18809, eff, eIF3b,
Su(var)2-HP2, Patronin, Myd88, PolI, shn, gce, QIL1, rdgA, loj, e(r), Mccc1, CG10467, Acf, spi, scrib, plum, msb1l, Zmynd8, slx1, MED31, Lpin, Clc, CG9775, CG6951, CG17233,
shg, mbf1, cpa, alphaSnap, Sirt2, CG4360, mip40, csw, chrb, Tab2, sesB, Ant2, sima, RhoGAP71E, CG7656, Frl, CG13484, vimar, brk, Imp, ClC-c, CG5235, CG30156, CG17002, CG11444,
Ziz, Obp28a, RpL5, Eph, sp3, okr, CG9171, CG3558, dikar, MYPT-75D, MED19, CG7430, CG12054, Tnks, RASSF8, Cad86C, boca, Vps13, Rpe, NFAT, Fer2LCH, syd, Su(Tpl), Srp9, Hph,
ERp44, CG3632, CG46321, RpL23, CG13531, gus, olf413, Srp54k, Gen, Pgk, Bacc, tral, sti, ics, atl, Syx18, RpL34b, Mnt, Den1, CG8132, CG34117, CG34021, skd, jim, Ttc7,
Pdss2, mam, Ubr3, RpS14b, RpS14a, Dph1, CG34051, CG17508, fz2, Galphai, for, aux, Ent1, CG31516, fln, Nca, EcR, CG7646, CG3104, CG11109, Arf1, l(1)10Bb, RpL17, Gapvd1, CG10492,
Men-b, CG6051, vib, Sap-r, RpLP0-like, Mettl3, KrT95D, 14-3-3zeta, Rad23, unc-5, kuk, chb, Keap1, CG4942, CG4911, oys, COX7C, COX7CL, gpp, Dmtn, CG6966, ps, Oda, CG1142
